Organism: Sus scrofa
Source: Gene Ontology annotations
Aspect: molecular function
Evidence codes: IBA biological aspect of ancestor; IEA electronic annotation; ISS sequence or structural similarity

Genes annotated directly (4):
- HTATSF1 (HIV-1 Tat specific factor 1): enables, IBA; IEA
- MDC1 (mediator of DNA damage checkpoint 1): enables, IEA; ISS
- TOPBP1 (DNA topoisomerase II binding protein 1): enables, IBA; IEA
- HELLS (helicase, lymphoid specific): enables, IBA; IEA

Genes annotated directly: enables, IEA (9):
GLYR1, H2AX, PHF13, RHNO1, RPA1, TNRC18, TRIM28, UVSSA, ZNF618

Genes annotated directly: enables, IBA (4):
- A0A5G2QN49
- MBD1 (methyl-CpG binding domain protein 1)
- DNTTIP1 (deoxynucleotidyltransferase terminal interacting protein 1)
- MBD3 (methyl-CpG binding domain protein 3)

Further genes annotated to more specific terms (83):
A0A480SS62 ACRBP ATAD2B ATRX BRD1 BRD2 BRD3 BRD4 BRD7 BRD9 BRDT BRPF1 BRPF3 CBX1 CBX2 CBX4 CDYL CDYL2 CHD1L CHD5 DNAJC2 DNMT1 DPF2 FMR1 HDGFL2
HLTF ING1 ING2 ING3 ING5 JADE1 JADE2 JADE3 JARID2 KDM4A KMT2E L3MBTL2 LRWD1 MBTD1 MECP2 MLLT10 MLLT3 MLLT6 MORC3 MORC4 MPHOSPH8 MSH6 MTF2 NCAPG2 PHF1
PHF14 PHF19 PHF2 PHF8 PIH1D1 POU5F1 PWP1 RAG2 RNF169 SPIN1 SPIN2B SPIN3 SPIN4 STK38 SUV39H2 SUZ12 TAF3 TAF7 TDRD3 THAP7 TONSL TP53BP1 TRIM24 TTLL12 UHRF1
UIMC1 USP15 YEATS2 YEATS4 ZCWPW1 ZCWPW2 ZMYND11 ZMYND8

GO term: chromatin-protein adaptor activity
An adaptor activity that brings together a protein and a region of the chromatin, such as a nucleosome, to establish or maintain the chromatin localization of the protein, or the complex to which it belongs.
Identifier: GO:0140463
Synonyms: chromatin adaptor; chromatin adaptor activity; chromatin receptor; chromatin-protein adaptor; protein-chromatin adaptor activity
Parent terms: is a protein-macromolecule adaptor activity
Child terms with annotated genes: histone reader activity (86)
